# proteasome activator complex

Organism: Caenorhabditis elegans
Source: Gene Ontology annotations
Aspect: cellular component
Evidence codes: IEA electronic annotation

A multisubunit complex that activates the hydrolysis of small nonubiquitinated peptides by binding to the proteasome core complex.

Genes annotated directly (1):
- psme-3 (Proteasome activator PA28 C-terminal domain-containing protein;Proteasome activator complex subunit 3): part of, IEA

Identifier: GO:0008537
Parent terms: is a protein-containing complex; part of proteasome accessory complex
